# nitrate reductase activity

Organism: Arabidopsis thaliana
Source: Gene Ontology annotations
Aspect: molecular function
Evidence codes: IDA direct assay; IEA electronic annotation; IMP mutant phenotype; ISS sequence or structural similarity

Catalysis of the reaction: nitrite + acceptor = nitrate + reduced acceptor.

Genes annotated directly (3):
- B73 (molybdopterin biosynthesis CNX1 protein / molybdenum cofactor biosynthesis enzyme CNX1 (CNX1)): enables, IMP (directly regulates nitrate reductase activity) PMID:9990024
- NIA1 (nitrate reductase 1): enables, IDA PMID:21772271; IMP PMID:8510658; IEA
- NIA2 (nitrate reductase 2): enables, IDA PMID:1840922; IDA PMID:8182055; IEA; ISS PMID:2905260

Identifier: GO:0008940
Parent terms: is a oxidoreductase activity, acting on other nitrogenous compounds as donors
Child terms with annotated genes: nitrate reductase [NAD(P)H] activity (2)
